GO term: inositol trisphosphate kinase activity
Species: Arabidopsis thaliana
Database: Gene Ontology annotations
Description: Catalysis of the reaction: inositol trisphosphate + ATP = inositol tetrakisphosphate + ADP + H+.
Identifier: GO:0051766
Parent terms: is a phosphotransferase activity, alcohol group as acceptor; is a inositol phosphate kinase activity
Child terms with annotated genes: inositol-1,4,5-trisphosphate 6-kinase activity (2); inositol-1,4,5-trisphosphate 3-kinase activity (2); inositol-1,3,4-trisphosphate 6-kinase activity (5); inositol-1,3,4-trisphosphate 5-kinase activity (4)
Aspect: molecular function
Evidence codes: IDA direct assay

Genes annotated directly (1):
- IPK2BETA (inositol polyphosphate kinase 2 beta): enables, IDA PMID:12566584

Further genes annotated to more specific terms (5):
AT4G08170, ITPK4, ITPK1, IPK2a, AT4G33770
